Organism: Mus musculus
Source: miEAA, miRTarBase mature

microRNAs (11):
mmu-miR-144-3p, mmu-miR-17-5p, mmu-miR-223-3p, mmu-miR-26a-5p, mmu-miR-301b-3p, mmu-miR-33-3p, mmu-miR-33-5p, mmu-miR-340-5p, mmu-miR-425-5p, mmu-miR-758-3p, mmu-miR-9-5p

microRNA set: Abca1
